Gene list: TAF1 PFSK-1 hg19
Species: Homo sapiens
Database: Enrichr library ENCODE TF ChIP-seq 2015
Set type: target genes near binding peaks of a transcription factor in ChIP experiments
Resource: http://genome.ucsc.edu/ENCODE/downloads.html

Genes (1503):
TRAPPC12, AGFG2, MTIF2, AP1M1, EIF3K, SUPT4H1, ZNF625, DDX51, YIPF2, TSLIG3B, SELENOO, FRS2, BRWD1, ATP5MJ, SPIRE2, RSAD1, STX18, PPARD, TRPC4AP, EDF1, UBXN7, EIF3G, TAF1C, PARK7, TAB1,
LNPK, G2E3, H1-10-AS1, MTERF1, ZNF425, UPF1, MRPS11, PET117, SOX2, DENND10P1, ERV3-1, APMAP, ZNF629, SDHAF4, SMAD1, LOC100506714, UBOX5, E2F6, CMPK1, UCHL1, CHUK, LOC100289341, TUBGCP5, UBR1, CCSER2,
PSME3, SUCLG2, NXF1, TARDBP, KIF18A, ZNF234, LRP8, GNAI2, MED21, TWF2, CDK9, ZMYM5, ZNF714, ZNF786, TOMM40, AGO1, YJU2B, ZSWIM4, CCDC121, RPL28, BDNF-AS, MED15, KANK2, ZNF394, TKFC,
SNHG20, MED28, POLR2C, SLC37A4, KLHL7, OXR1, MRPL43, STAG3L4, TIMM10B, SIKE1, PDLIM5, MRPS15, MRPS31, TMCO1, SNURF, PRPSAP2, IKBKB, AQR, NIPSNAP2, STK17A, GFM1, HELZ, DHRS13, ABT1, MIR181A2HG,
LOC100129196, PRKCI, CLSPN, HPS4, HTT, NCOR1, TSC1, FAF1, CPSF6, UBAC2-AS1, APOBEC3C, H2AC4, TMED3, SPTBN1, NDOR1, DOK4, FAM120B, CAMK1G, AP5M1, CSPP1, METTL2A, CCDC15, ETFA, NECAP1, ZDHHC13,
CAMLG, MED23, SNHG12, GPC2, CENPW, DHDDS, LDHB, NFATC2IP, MAP2K4, FAM162A, PCMT1, MTX2, MRTO4, MED8, DNAJA1, SUMO2, COMMD2, B2M, AKAP9, CSNK1G3, GALNT11, RRP1B, ZNF491, SLC38A6, SPRYD4,
C1QBP, MERTK, SNU13, INTS12, ACTR3B, CCNK, NRF1, EDC4, BRF2, COQ5, UBE4A, TMEM135, MIR1181, THUMPD1, NME1, TDP1, EIF3D, ZNF826P, UBA3, DNPH1, ACAD10, AGGF1, ANXA5, TBC1D7, HSPB1,
CLINT1, LOC100289495, LOC652276, RNF8, VPS33B, RLIM, PTGER4, SLC66A1, SIX1, RBM19, OTUD3, ZNF572, EPHB3, FNTA, HELLS, BORCS5, NLE1, LOC100134868, LOC100506844, NDUFA9, SAP18, ITPR1, PARN, RUNDC1, PPM1B,
TBC1D12, CBX4, RPL7A, LOC100287765, MRPL47, TRAPPC2, TANGO6, C21orf91, TRAPPC11, DDHD2, GIT1, CDCA5, MMACHC, BCAT2, SEC22B, LMLN, PIAS2, C1orf35, FDPS, METTL25, ZNF14, MAGOHB, QTRT1, NHSL1, RANBP6,
ENTPD4, SLC35F6, TMSB10, TXNDC5, IRF2BPL, CERS5, GK5, PPHLN1, COQ10B, CNP, RGS2, ARFIP2, FEM1A, RNF41, HAUS3, YIPF4, ZNF45, CEBPZ, AP2M1, TNFAIP8, TAF1, LEPR, EIF3H, PDE7B, VASN,
HOMEZ, DCDC1, NDUFS4, ZNF653, PPP3CA-DT, NFKBIA, SF3B3, CHRNA5, LLPH, NDUFB6, NBAS, COQ9, STAT1, CCNG1, PRMT7, TAMM41, STEEP1, PLEC, CCDC57, IFT56, TRNAU1AP, DNAAF5, MAN1A1, TBC1D20, TOR1AIP2,
LOC81691, PPIH, EIF2S1, PSPH, ABCB7, HSP90AB1, SEC62, ERMARD, SNRNP27, CHCHD10, COX4I1, PDSS2, SUMF2, MANBAL, TK1, KCNE4, RBM18, POLR3F, UCK1, UTP4, SMAP2, STOML2, HAUS5, C5orf22, SHQ1,
PPID, SPPL3, DBI, SC5D, RAB22A, DDX47, DDX23, MRGBP, HEXA-AS1, ESRRA, HPCAL1, EFNA1, TBC1D13, UBE2V1, C17orf75, PRR14L, ZFP82, MED9, TESK2, TPX2, SRP19, SNHG7, NSMCE2, USB1, OXNAD1,
AKAP10, TACO1, CINP, UNC5D, IKBIP, RMND1, AHNAK2, PARL, RAD21, WDCP, ZNF724, PSMG4, OSBPL7, DCAF5, EEF1AKMT2, YTHDC2, KAT6B, ZNF3, UBL5, CDC42SE2, SUPT5H, GTF2H1, ZNF707, SACK1D, GPAM,
TINF2, LSM3, SAE1, POGLUT2, GLE1, GNPDA2, EIF6, LY6E, GGCX, ZNF431, ZNF689, TMEM50B, OSBPL6, COMMD4, NOP53, GALNT2, SLC30A7, CIAO3, MANBA, SEMA6A, POM121C, PPP2CB, NBEA, ZNF589, KLHL26,
CDIN1, METTL26, PSMB4, LARP4, ZDHHC7, TXNRD2, MINDY3, CRLF3, ZCCHC9, TIMP2, TOR1A, ATXN2L, HMBOX1, DGCR6L, NOAZFP, ARHGAP17, PTTG1, CTNS, ARFIP1, SAAL1, MIR3610, XRCC2, EMG1, RNF26, TIMM17A,
CPEB4, EEPD1, ACSL3, GOLGA4, RPP14, MICOS10, RWDD2B, DPM3, ELAC1, SYNM, GNPDA1, TRNT1, COL5A1, C2orf68, MAD1L1, HAGH, ZNHIT6, PMPCB, PABPC4, B4GALT4, SRD5A3, KPNA6, TCTN1, STMP1, RPP25L,
HPS3, TEX261, SLC7A6, C22orf23, DRG1, GTSE1-DT, S1PR5, MED27, KBTBD4, PTPN9, ALAS1, SLC25A12, ZNF575, CDC50A, MRPS12, TMEM101, INTS5, HROB, ZSWIM1, ARHGAP18, COL6A2, SNX19, TNFRSF1B, HACD3, MTRF1,
EAF1, SIRT6, ZRSR2, SETD6, RTL10, PRORSD1P, CHTF8, SLC25A36, RPS27, NDUFB8, USP36, MNAT1, NDUFV3, NUDCD3, MAVS, ME2, CD81, STAMBP, TMX3, SOD1, ATP1B3, ZNF781, RTCA, CDKN2C, COPB2,
NDUFAF8, GATD3, VPS25, POLR3E, ABRAXAS2, PTGES, IDH3B, RPTOR, C1orf52, NKAPP1, CHMP6, EIF3I, ETAA1, LOC100287015, NDUFB10, POLR2F, KRR1, ZNF107, SLC43A1, LINC01547, IPPK, DYNC1LI1, MIR4707, FAM114A2, EIF1B,
PHF20, MRPS14, WDR18, DNAL1, ZNF619, RABL6, DHRS4, EMC3, ZNF703, RDH14, SESN2, MICOS10-NBL1, EIF3E, TM2D3, MRE11, LRCH4, HES1, FRA10AC1, ZNF776, THEMIS2, ZBTB48, TJAP1, LARS2, SKIDA1, RPN1,
ULK2, SAMM50, TMSB4X, CANT1, PLPP5, UTP20, ARHGDIA, UBXN8, PCSK7, SPIN2B, GLRX3, TET1, OTUD7B, LEMD3, VWA5A, CENPE, DCP1A, TMEM141, TCEA1, GAA, COMMD9, SF3B1, RAB6A, ZNF780B, PGBD1,
LOC100505876, NDUFAF1, SKIL, SLC30A9, YKT6, ZNF700, FAM43A, UTP11, ZNF408, CMAS, PLOD1, AGFG1, ORC5, LOC100009676, FANCI, BRIP1, COPS2, EZH1, NOP14, KDM4B, GEMIN6, TOMM34, PSMA3, LYPLAL1, DNAJA2,
LOC100505894, TMEM33, MAF, LTN1, SNX13, TUT7, FARP2, PRIM2, TENT5A, PSMA4, ZNF626, EYA3, IARS1, RPUSD4, CDCA4, LSM10, DELE1, FAM222B, MRPL3, LOC389247, CKAP5, FBXW2, PMPCA, CDCA7, TMEM35B,
TLE4, CSTF2, TRIM44, BUB1, RLF, SMYD3, SYF2, UQCRC1, BET1, ATG4C, SIGMAR1, GATAD1, MARK3, TRIT1, TYMSOS, HELB, NFKB1, FIP1L1, GON4L, KDM2B, LOC647979, SLC35A2, ERLIN2, GSTK1, NOP2,
TUBB4B, ZNF485, ATE1, ZNF112, SNRPB2, EXOC2, NANP, RPRD1B, SNHG11, AVL9, ZNF155, KPNA2, CCN1, LSM14B, TAF12, WASF3, SREBF2, CCDC124, STK16, DDIAS, MIA3, H3C4, ZNF252P, METAP2, PPFIBP1,
TUBA1A, CCDC43, ETNK1, VRK1, YIPF3, FASN, COTL1, NOL7, ZNF569, GEMIN4, DYNLRB1, BIRC5, SMG8, RPS10-NUDT3, SAP30L-AS1, SPTAN1, METTL14, ZNF397, MED4, VCL, DPYD, UBASH3B, MAGEF1, IER3IP1, TMEM41A,
MOB1A, MAPK1IP1L, HES7, IDS, TSFM, C1orf122, TUBGCP3, AFG2B, COA4, TATDN3, HM13, PIGG, AP2A2, ASPM, EDC3, FZD4, ERCC3, VAV2, LEO1, LOC144486, CRBN, DNAJC24, ECE1, RPS2, APTX,
ERGIC1, TPRKB, MMP17, ANP32A, KLHDC4, PANK4, NAA38, CNOT3, SYNRG, BECN1, VAMP4, PTBP1, TERF2IP, EFNA4, IQCC, CDPF1, CLASRP, PACC1, RALA, ZCCHC4, LIN52, SMYD5, TEX30, SECISBP2, ZNF271P,
NOX5, SCAI, TSPYL2, IDH2, RAF1, LOC100131067, ARMH3, SPSB1, RMND5B, CST3, PPP1R35, BLTP3A, IRAG1-AS1, STYXL1, RPS25, NUP43, GDI2, THOC5, ATRX, SNIP1, ZNF429, FASTKD5, ZNF573, ZNF530, IL6ST,
NHERF1, RAD23B, SURF6, SLC25A25, RUSF1, SAFB2, GCLM, DEPDC7, JPX, ADPRS, LOC100505826, ZNF26, MIR718, TUBGCP4, MTF1, INPP5E, C12orf60, SCLY, MGAT4B, PEBP1, RALGAPA1, FERRY3, API5, SMIM12, RPS7,
C9orf40, POLRMT, CYFIP1, SEC14L1, DPH1, ERCC8, MRPL19, RIT1, ALG8, CDKN3, FAF2, ANXA6, TBC1D19, ARHGEF18, ZNF577, H2AC7, LRIG3, GEMIN7, ALG5, RTL8C, PRKAB1, ABHD12, DDX24, SGTB, PIGH,
ODC1, RARS2, SGSM3, NUDT16L1, GLB1, GAS5, PPCDC, CTNNB1, C1D, ZNF493, MED1, ZNF354B, CLTA, RPS10, TAF9B, PPFIA1, BCL2L11, ZNF517, ENTREP3, MIS18A, OLFML2B, LCOR, PDIA3, CTSC, RSBN1L,
LMTK2, DCAF15, MAPK1, WDR27, SMOX, ELOVL6, BFAR, AGO3, SELENBP1, FAM110B, AP5S1, PAK4, DDX18, LEMD2, ZNF436, ZNF862, ZC3H7B, EXOC7, GOT2, RPLP0, TOR1B, MDM4, FAT1, METAP1D, DNTTIP2,
VANGL1, ZNF621, NME1-NME2, FBXO5, USP24, SIPA1L3, ZNF273, CREB1, MCRS1, ATP5F1B, METTL2B, C12orf57, TMEM161B, SIN3B, COMMD1, SAR1B, POLR2G, RAB3GAP2, DDB1, MRPL55, PGAP3, ESPL1, CNOT10, CPAP, ITCH,
FGFR3, SOCS3, DDX60L, MRPS30, PTDSS2, CAHM, SLC30A6, TBX2, SURF2, KRAS, OSBPL8, TIMM29, UBE2G2, SBF1, UBE2H, LOC100128881, RPS6, DNM2, SLC25A4, GRPEL2, FAM229B, ZNF773, FYRD1, MAP3K7, FAU,
PSKH1, DCUN1D5, RNF149, ZNF227, MXI1, RND3, ZNF490, CHCHD7, GADD45B, B3GNT2, SEMA7A, UBA52, FOXO1, LOC100505549, REEP6, LYAR, GNAI3, MOB3A, C19orf53, INPP5K, BCAS2, ATP23, INTS14, MDP1, GOLPH3,
AFF4, FBXO28, GSEC, ABHD18, SPHK2, H1-10, TAF1A, KHDRBS1, MCAT, KMT5C, DENND5A, RARS1, CENPL, PELI2, POLDIP2, RPAP3, LOC401397, ZSCAN9, TMEM134, LPIN1, EIF2AK1, GNA11, ACSF3, GTPBP10, PSMB7,
RNF185, NGLY1, TONSL, CUL2, PSMB6, SNTB2, ATIC, TMEM267, LOC257396, ATP9B, KAT2A, SMC3, ALG10B, CDK12, TWF1, NAXE, SGTA, LOC339535, SDAD1, RHPN2, PDXP, ZNF266, NPRL3, ZNF788P, EHD2,
DCTN3, CD46, LOC100130855, MIER3, ZNF211, ACOT8, KNOP1, LOC401588, LOH12CR2, PAPOLG, PIGT, RFK, LSM7, ZNF205, FAM86HP, USP32, PRPF4, DCTN6, FOXRED2, TRMT1, RWDD2A, HMGCL, PCYOX1, MYSM1, CHTF18,
TMEM126A, ARL4D, TXLNGY, ZNF92, DPH7, RPUSD3, THRAP3, SRRD, SLC25A16, RNF123, COPS7A, COG8, TSLIG3C, SLC25A39, LOC100131564, MFAP3, CNNM4, CCDC117, BBS10, TAOK2, ELP4, ASPSCR1, DNM1L, PLD6, WFS1,
AKAP17A, FOSB, NHSL1-AS1, VMP1, RPL37A, PLK1, ANKFY1, MRPL41, SBNO2, MCU, HDIP1, MRPL52, NES, SLIRP, GGACT, KCTD13, LRCH3, METTL15, SMNDC1, ZNHIT3, TTC4, ZNF519, ZNF329, FKBP4, SSB,
ZNF625-ZNF20, PXT1, YAE1, ADH5, POLR1F, RNF24, PTRH2, PIAS3, HBEGF, PTPRG, DDX27, SETD4, RAB12, MARCHF7, POLI, SLC39A6, MAP2K2, XPO5, PLD2, UTP6, SELENOT, POLQ, KRT8, PPP1R12B, THAP7-AS1,
MIR3615, ATF6, SRSF6, PC, LOC100306951, FAHD1, BRCA2, UBE2D1, SLC38A10, CKAP2, RPSA, ADAMTS1, YBX3, UQCRFS1, WDR43, SLC2A8, IMPDH2, ACLY, FH, LMNA, PYM1, FLOT2, PCLAF, B4GALT7, SLC52A2,
ZNF674, PNPT1, SMYD4, PALS2, CFAP20, RAB11FIP1, ASB1, ZNF486, HINT3, NECAB3, KYAT1, TRUB1, FSCN1, PDE3B, MFAP1, USP4, FRMD8, TRMT5, COX7C, DLST, TIGD7, BRK1, PIGC, MLXIP, ZNF317,
UBAP1, TMEM18, NSL1, AKIRIN1, NOB1, NDUFA5, WDR24, XRCC5, KHDC4, LETM1, TTC1, H2AC25, GATC, NEK7, SAPCD2, CDR2L, IMPACT, CARS1, FBXO22, TOMM5, ZFP36, FAM120AOS, SEC23IP, ERI2, MTMR1,
KDELR1, DNAJC30, MIR3928, TTC31, TCIRG1, SERINC1, CPD, ZNF875, ADM, GNPTG, GSPT2, SPP1, SMG5, PRELID3A, FIGNL1, CDKN2AIP, LOC100288069, ZNF223, GET3, RNF141, PSMC6, N4BP1, LOC100506305, SLC67A2, SNRNP48,
MKNK2, TUBB2A, MRI1, SCFD1, NAF1, GEMIN2, LRRFIP2, BTBD2, NOC3L, GPHRB, NDFIP1, LATS2, E2F4, ZSCAN21, ZBED8, OLA1, EIF2B1, SKP2, LDAH, TIMMDC1, COPS7B, MTR, SEM1, SRSF5, C8orf76,
C1orf74, SKIC8, GFOD3P, CCDC126, MRPL22, LOC100128164, DCTN5, GXYLT1, STOML1, PDZD11, RFT1, MRPS35, MIR611, SPTLC1, PDAP1, NDUFS3, NDUFA10, FBXL6, PEDS1, NCOA3, TBC1D15, TMED9, APBA3, PCGF6, ASB6,
U2AF1, CAPN5, MED18, BRD9, HEATR1, TRAF4, DDOST, MAP1LC3B, JAGN1, ZNF878, CGGBP1, EXOSC6, SEC16A, ZWINT, XPO7, LOC100288842, FAM234B, INPP4A, MRPS17, BEND3, GLMP, CEP192, TMEM222, AEBP2, ZNF512,
EID1, GATD1, ENGASE, SMAD5, WDR82, TRIAP1, SNF8, DSCC1, SMIM8, ZBTB49, APPL2, LOC285074, VPS39, RAB7A, USP39, CSRNP2, COX11, VPS29, CWF19L1, YTHDC1, SLC25A13, GGA2, PIP4K2A, ATPAF1, NUP85,
HSF2BP, POLR2K, EPHA2, PDCD2, BAMBI, IRS2, EIF2S3, TBC1D9B, BMS1P4, COPE, NDUFB7, SLC12A2, RPAIN, DBNL, PSMD11, ITGA11, RIDA, RCE1, RPL35, ZNF148, LINC00467, NUDC, NFATC3, MRPS2, EXOSC7,
CCDC134, HILPDA, RABL3, GINS1, USP8, TMBIM6, ATP6V0E1, TRAPPC2L, RFC5, C9orf78, ACTR5, LGR4, MOGS, ZNF451, TSPAN6, RELT, RSL1D1, ELP2, PMS2P3, MAP7D1, ACBD5, RRP15, CHAF1B, PCID2, MAP3K20,
PDE12, MTERF2, UBE2T, STYX, WASHC2A, NRARP, KIAA0825, KIAA1586, ZCRB1, FTL, MRPS21, TTC27, PPP6R3, VWA8, CDIP1, MPHOSPH10, DRG2, FASTKD3, TMEM214, TTC38, PEX14, RBM5, TEX264, PDZRN3, MGRN1,
SUV39H1, EXOC5, RAD51C, ORMDL3, PPIF, NOM1, NASP, ARFRP1, PIGK, SYDE2, SNAI1, PSMD7, NAE1, COASY, TSR3, NOL12, WDR31, LGALS3BP, CRK, EXOC4, DCAF17, RAB24, PPDPF, DYNC1LI2, C15orf40,
GPS1, WDR48, ZKSCAN1, XPO6, JUNB, UBA2, NENF, NUP205, PDCD7, ABHD17A, RIF1, SLC9A3-OT1, ATP1A1, THSD1P1, LUC7L3, NCBP2, TOMM22, PDRG1, UBE3C, NAA25, UBE2A, MTAP, NOL10, ZNF229, QARS,
CCDC7, SPESP1, VPS4A, PFAS, TBCA, BOLA1, CIAPIN1, DOCK5, ZNF23, PCDH10, TAF13, ZNF17, KDM2A, ZC3HC1, ACER2, ZNF287, LRIG2, PEDS1-UBE2V1, KCNJ2-AS1, NGDN, MIX23, VCPKMT, SF3A3, YRDC, PYCR2,
CWC15, RRP7BP, DCK, QRSL1, ARL8B, DLL4, ZNF566, ABTB2, CLCN2, DEPDC4, RBM17, GLG1, NEK9, SBDS, COPB1, CLNS1A, RPL26L1, ORC3, MAX, CCNA2, RFC1, CCN2, TPCN1, PRPF3, LINC00526,
BTG2, AKAP13, BIVM, COA5, ZNF337, ARF3, RPL34, LOC387647, ASCC3, STK26, PIGL, XTBD1, CHCHD2, ZNF696, TM7SF2, UBA1, ATP5F1D, SMTN, CDK5RAP1, DZIP3, SEPTIN7P2, PLEKHM3, EP400, LBH, LOC643723,
GNB1L, UBE2G1, ATG10, LTO1, ZMYM1, CCDC71, CEP83, REV1, ARSK, SRP14, PSMC1, SSR2, COA1, RNF7, LOC100507250, GFM2, FNBP1L, TRIM4, ERICH1, PWWP2A, CBR4, TERF2, SNAPC3, AHCYL1, PLGRKT,
POLR1C, MRPL20, ZBED8L
